Pathway: L-malate degradation II
Species: Saccharomyces cerevisiae
Database: YeastCyc, ConsensusPathDB

Genes (1):
- MAE1 (malate dehydrogenase (oxaloacetate-decarboxylating))
